Organism: Mus musculus
Source: Gene Ontology annotations
Aspect: biological process
Evidence codes: IMP mutant phenotype

Genes annotated directly (1):
- Adarb1 (adenosine deaminase, RNA-specific, B1): acts upstream of or within, IMP PMID:20826656

GO term: hypoglossal nerve morphogenesis
The process in which the anatomical structure of the hypoglossal nerve is generated and organized. This motor nerve innervates all the intrinsic and all but one of the extrinsic muscles of the tongue.
Identifier: GO:0021618
Parent terms: is a cranial nerve morphogenesis; part of hypoglossal nerve development
